microRNA set: neural fold elevation formation (GO:0021502)
Species: Homo sapiens
Database: miEAA, GO Annotations indirect mature

microRNAs (29):
hsa-miR-542-3p hsa-miR-1266-3p hsa-miR-4700-5p hsa-miR-4284 hsa-miR-4667-5p hsa-miR-193b-5p hsa-miR-137-3p hsa-miR-34a-5p hsa-miR-3667-3p hsa-miR-1304-3p hsa-miR-4772-3p hsa-miR-24-3p hsa-miR-22-3p hsa-miR-6740-5p hsa-let-7b-5p hsa-miR-7152-5p hsa-miR-5003-5p hsa-miR-637 hsa-miR-6855-5p hsa-miR-8089 hsa-miR-7155-5p hsa-miR-326 hsa-miR-1-3p hsa-miR-342-3p hsa-miR-330-5p
hsa-miR-8485 hsa-miR-3170 hsa-miR-6505-5p hsa-miR-6890-3p
